HS3ST3B1 (Homo sapiens): relations recorded in MSigDB transcription factor motif sets

HS3ST3B1 has its expression controlled by BACH1; BACH2; CEBPA; GATA1; GTF3A; JUN; MAX; MYC; NFE2; SP1; ZBTB14.